congenital myopathy 8
Drosophila melanogaster, Alliance of Genome Resources disease annotations

A congenital myopathy that is characterized by hypotonia and delayed motor development apparent from infancy or childhood, resulting in difficulties walking or loss of ambulation within the first few decades and that has material basis in heterozygous mutation in the ACTN2 gene on chromosome 1q43. Heterozygous mutation in the ACTN2 gene can also cause distal myopathy-6 (MPD6), which shows later onset and is less severe.

Identifier: DOID:0081342
Synonyms: CMYO8; CMYP8; Congenital Myopathy with Structured Cores and Z-Line Abnormalities; MSCD; MULTIPLE STRUCTURED CORE DISEASE; MYOCOZ
Parent terms: is a autosomal dominant disease; is a congenital myopathy
Evidence codes: IEA electronic annotation

Associated genes (1):
- Actn (alpha actinin): implicated via orthology, IEA based on ACTN2 (Hsa)
